# PMC7299312-pgen.1008601.s013.xlsx-UP E P NUP Endo 1 EndoIV-Unnamed 9

Organism: Homo sapiens
Source: Enrichr library Rummagene signatures
Set type: gene sets mined from supplementary tables of open-access papers
Resource: https://rummagene.com/

Labelled up (45):
- ABLIM3 (actin binding LIM protein family member 3)
- ACSL1 (acyl-CoA synthetase long chain family member 1)
- ADAMTS2 (ADAM metallopeptidase with thrombospondin type 1 motif 2)
- ADRA2C (adrenoceptor alpha 2C)
- AHNAK2 (AHNAK nucleoprotein 2)
- APCDD1 (APC down-regulated 1)
- ARRDC4 (arrestin domain containing 4)
- ASPN (asporin)
- CNTN3 (contactin 3)
- CORIN (corin, serine peptidase)
- DKK1 (dickkopf Wnt signaling pathway inhibitor 1)
- DPP4 (dipeptidyl peptidase 4)
- DPT (dermatopontin)
- ELMO1 (engulfment and cell motility 1)
- GLUL (glutamate-ammonia ligase)
- HAND2 (heart and neural crest derivatives expressed 2)
- HOMER1 (homer scaffold protein 1)
- INSR (insulin receptor)
- IRS2 (insulin receptor substrate 2)
- ITGB1BP1 (integrin subunit beta 1 binding protein 1)
- ITPR1 (inositol 1,4,5-trisphosphate receptor type 1)
- KLF6 (KLF transcription factor 6)
- MAP3K4 (mitogen-activated protein kinase kinase kinase 4)
- MEDAG (mesenteric estrogen dependent adipogenesis)
- MOB3B (MOB kinase activator 3B)
- NFIL3 (nuclear factor, interleukin 3 regulated)
- NLGN4X (neuroligin 4 X-linked)
- NLGN4Y (neuroligin 4 Y-linked)
- OLFML2B (olfactomedin like 2B)
- PCBP3 (poly(rC) binding protein 3)
- PEMT (phosphatidylethanolamine N-methyltransferase)
- PRICKLE2 (prickle planar cell polarity protein 2)
- PRUNE2 (prune homolog 2 with BCH domain)
- RAB31 (RAB31, member RAS oncogene family)
- RGS9 (regulator of G protein signaling 9)
- SESTD1 (SEC14 and spectrin domain containing 1)
- SLC29A1 (solute carrier family 29 member 1 (Augustine blood group))
- SLC40A1 (solute carrier family 40 member 1)
- SLC66A3 (solute carrier family 66 member 3)
- SNCA (synuclein alpha)
- SOD2 (superoxide dismutase 2)
- SRPX (sushi repeat containing protein X-linked)
- TSKU (tsukushi, small leucine rich proteoglycan)
- UST (uronyl 2-sulfotransferase)
- ZBTB16 (zinc finger and BTB domain containing 16)

Study: PMC7299312
